usf1
Homo sapiens, Harmonizome dataset GeneRIF Biological Term Annotations

upstream transcription factor 1. This gene encodes a member of the basic helix-loop-helix leucine zipper family, and can function as a cellular transcription factor. The encoded protein can activate transcription through pyrimidine-rich initiator (Inr) elements and E-box motifs. This gene has been linked to familial combined hyperlipidemia (FCHL). Alternative splicing of this gene results in multiple transcript variants. A related pseudogene has been defined on chromosome 21. [provided by RefSeq, Feb 2013] (NCBI Entrez Gene Database, 7391)

Set type: biological term
Association: gene-biological term associations from literature-supported statements describing functions of genes
Measurement: association by literature curation

Genes (37):
AGT AKT1 APOA5 ASCL2 ASPH B2M CALCA CDK1 CEACAM1 CYP19A1 EXT1 FADS3 FOXE1 GATA5 GTF2I LIPC MAPK14 MAX MIR132 MITF MVP PF4 PIGR PTGDS PTGS2
RAG2 RORC SERPINE1 SETD1A SLC19A1 SLC22A2 TBX21 TFAP2A TFAP2B TP53 USF1 USF2
